Organism: Schizosaccharomyces pombe
Source: Gene Ontology annotations
Aspect: biological process
Evidence codes: IBA biological aspect of ancestor; IEA electronic annotation; IMP mutant phenotype

Genes annotated directly (2):
- srm1: involved in, IBA; IEA
- spe2 (adenosylmethionine decarboxylase Spe2): involved in, IMP PMID:12149471; IEA; IBA

GO term: spermidine biosynthetic process
The chemical reactions and pathways resulting in the formation of spermidine, N-(3-aminopropyl)-1,4-diaminobutane.
Identifier: GO:0008295
Synonyms: spermidine anabolism; spermidine biosynthesis; spermidine formation; spermidine synthesis
Parent terms: is a polyamine biosynthetic process; is a spermidine metabolic process
